Gene list: neuromuscular synaptic transmission (GO:0007274)
Species: Drosophila melanogaster
Database: FlyEnrichr library GO Biological Process 2018
Set type: genes annotated to a Gene Ontology biological process

Genes (58):
- alphaSnap (alpha Soluble NSF attachment protein)
- Neto (Neuropilin and tolloid-like)
- RhoGAP92B (Rho GTPase activating protein at 92B)
- cv-c (crossveinless c)
- twf (twinfilin)
- ChAT (Choline acetyltransferase)
- Smn (survival motor neuron)
- Rim (Rab3 interacting molecule)
- Nrx-1 (Neurexin 1)
- GluRIIC (Glutamate receptor IIC)
- Fsn (F-box synaptic protein)
- wrd (well-rounded)
- Smu1 (Smu1 spliceosomal factor)
- CG5541 (uncharacterized protein)
- apt (apontic)
- Ten-a (Tenascin accessory)
- Tbce (Tubulin-binding cofactor E)
- SERCA (Sarco/endoplasmic reticulum Ca(2+)-ATPase)
- sky (skywalker)
- CASK (CASK)
- GluRIID (Glutamate receptor IID)
- Slob (Slowpoke binding protein)
- Nlg2 (Neuroligin 2)
- TBPH (TAR DNA-binding protein-43 homolog)
- GluRIIE (Glutamate receptor IIE)
- Syx1A (Syntaxin 1A)
- brp (bruchpilot)
- Nsf2 (N-ethylmaleimide-sensitive factor 2)
- gbb (glass bottom boat)
- comt (comatose)
- Ten-m (Tenascin major)
- P32 (P32)
- alpha-Spec (alpha Spectrin)
- GluRIIB (Glutamate receptor IIB)
- Dys (Dystrophin)
- beag (beag)
- be (ben)
- Syx18 (Syntaxin 18)
- Cdc42 (Cell division cycle 42)
- Upf2 (Upf2)
- Smg6 (Smg6)
- nwk (nervous wreck)
- cpx (complexin)
- wit (wishful thinking)
- Blos1 (Biogenesis of lysosome-related organelles complex 1, subunit 1)
- spartin (spartin)
- Pka-R1 (Protein kinase, cAMP-dependent, regulatory subunit type 1)
- Scamp (scamp)
- stj (straightjacket)
- GluRIIA (Glutamate receptor IIA)
- rut (rutabaga)
- fusl (fuseless)
- Pink1 (PTEN-induced putative kinase 1)
- nonC (no-on-and-no-off transient C)
- Snap25 (Synaptosomal-associated protein 25kDa)
- tkv (thickveins)
- beta-Spec (beta Spectrin)
- Rbp (RIM-binding protein)
